# insulin-like growth factor I binding

Organism: Mus musculus
Source: Gene Ontology annotations
Aspect: molecular function
Evidence codes: IBA biological aspect of ancestor; IEA electronic annotation; ISO sequence orthology; ISS sequence or structural similarity; TAS traceable author statement

Binding to insulin-like growth factor I.

Genes annotated directly (13):
- Igf1r (insulin-like growth factor I receptor): enables, ISO
- Igfbp1 (insulin-like growth factor binding protein 1): enables, IBA; IEA; ISO
- Igfbp2 (insulin-like growth factor binding protein 2): enables, ISS; IBA; ISO; IEA
- Igfbp3 (insulin-like growth factor binding protein 3): enables, IBA; IEA; ISO
- Igfbp4 (insulin-like growth factor binding protein 4): enables, IBA
- Igfbp5 (insulin-like growth factor binding protein 5): enables, TAS PMID:15010534; IBA; IEA; ISO
- Igfbp6 (insulin-like growth factor binding protein 6): enables, IBA; ISO; IEA
- Insr (insulin receptor): enables, IEA; ISO
- Itga6 (integrin alpha 6): enables, ISS; IEA; ISO
- Itgav (integrin alpha V): contributes to, ISS; IEA; ISO
- Itgb3 (integrin beta 3): contributes to, IEA; ISO
- Itgb4 (integrin beta 4): contributes to, ISS; ISO
- Lrp2 (low density lipoprotein receptor-related protein 2): enables, ISO

Identifier: GO:0031994
Synonyms: IGF-I binding
Parent terms: is a insulin-like growth factor binding
